Organism: Homo sapiens
Source: MSigDB 2026.2.Hs, GO biological process

Members (9):
ANXA2 ANXA2P2 CLEC3B ENO1 F12 HPN MELTF PLGRKT S100A10

Gene list: GOBP_POSITIVE_REGULATION_OF_PLASMINOGEN_ACTIVATION
positive regulation of plasminogen activation
Exact source: GO:0010756
